Organism: Rattus norvegicus
Source: Gene Ontology annotations
Aspect: molecular function
Evidence codes: IBA biological aspect of ancestor; IEA electronic annotation; ISO sequence orthology; ISS sequence or structural similarity

Genes annotated directly (4):
- Slc25a23 (solute carrier family 25 member 23): enables, IBA; ISO
- Slc25a24 (solute carrier family 25 member 24): enables, IEA; ISO
- Slc25a25 (solute carrier family 25 member 25): enables, ISS; IBA; ISO
- Slc25a41 (solute carrier family 25, member 41): enables, ISS; IBA; ISO

GO term: ATP:phosphate antiporter activity
Enables the transfer of ATP from one side of a membrane to the other according to the reaction: ATP(out) + phosphate(in) = ATP(in) + phosphate(out).
Identifier: GO:0140987
Synonyms: ATP:inorganic phosphate antiporter activity; inorganic phosphate:ATP antiporter activity
Parent terms: is a ATP transmembrane transporter activity; is a organophosphate:phosphate antiporter activity
